Gene list: 17389037-Tab1
Species: Homo sapiens
Database: Enrichr library GeneSigDB
Study: PMID:17389037
Set type: gene signatures transcribed from tables of published papers
Resource: https://pubmed.ncbi.nlm.nih.gov/22110038/

Genes (77):
- AC105049.2
- AC108137.3
- AC116904.1
- ACACB (acetyl-CoA carboxylase beta)
- ADNP (activity dependent neuroprotector homeobox)
- AFG2B (AAA ATPase AFG2B)
- ANK3 (ankyrin 3)
- ARHGEF9 (Cdc42 guanine nucleotide exchange factor 9)
- ATF3 (activating transcription factor 3)
- CCL28 (C-C motif chemokine ligand 28)
- CHML (CHM like Rab escort protein)
- CLCN3 (Cl-/H+ antiporter 3)
- COL27A1 (collagen type XXVII alpha 1 chain)
- COQ10B (coenzyme Q10B)
- CX3CL1 (C-X3-C motif chemokine ligand 1)
- CYRIA (CYFIP related Rac1 interactor A)
- DBR1 (debranching RNA lariats 1)
- DCAF8 (DDB1 and CUL4 associated factor 8)
- DCN (decorin)
- DNAH1 (dynein axonemal heavy chain 1)
- EHBP1 (EH domain binding protein 1)
- ERI1 (exoribonuclease 1)
- EXOSC8 (exosome component 8)
- FOSB (FosB proto-oncogene, AP-1 transcription factor subunit)
- FRMD4B (FERM domain containing 4B)
- GABRP (gamma-aminobutyric acid type A receptor subunit pi)
- GALNT3 (polypeptide N-acetylgalactosaminyltransferase 3)
- GATM (glycine amidinotransferase)
- GLUD1 (glutamate dehydrogenase 1)
- KLF11 (KLF transcription factor 11)
- KRT23 (keratin 23)
- KRT6B (keratin 6B)
- LRCH3 (leucine rich repeats and calponin homology domain containing 3)
- MAFF (MAF bZIP transcription factor F)
- MAK16 (MAK16 homolog)
- MAP4K5 (mitogen-activated protein kinase kinase kinase kinase 5)
- MBTPS2 (membrane bound transcription factor peptidase, site 2)
- MTAP (methylthioadenosine phosphorylase)
- MTMR4 (myotubularin related protein 4)
- MYO1D (myosin ID)
- NDFIP2 (Nedd4 family interacting protein 2)
- NR4A2 (nuclear receptor subfamily 4 group A member 2)
- PAWR (pro-apoptotic WT1 regulator)
- PBLD (phenazine biosynthesis like protein domain containing)
- PDE4DIP (phosphodiesterase 4D interacting protein)
- PHF20L1 (PHD finger protein 20 like 1)
- PLEKHS1 (pleckstrin homology domain containing S1)
- PMEPA1 (prostate transmembrane protein, androgen induced 1)
- PMS2P5 (PMS1 homolog 2, mismatch repair system component pseudogene 5)
- PNMA8A (PNMA family member 8A)
- PPHLN1 (periphilin 1)
- PTX3 (pentraxin 3)
- RBBP4 (RB binding protein 4, chromatin remodeling factor)
- RFXAP (regulatory factor X associated protein)
- RHOBTB3 (Rho related BTB domain containing 3)
- RIDA (reactive intermediate imine deaminase A)
- RP11-325P15.3
- RP11-706O15.7
- RPE (ribulose-5-phosphate-3-epimerase)
- SKP2 (S-phase kinase associated protein 2)
- SMAD5 (SMAD family member 5)
- SMG8 (SMG8 nonsense mediated mRNA decay factor)
- SMUG1 (single-strand-selective monofunctional uracil-DNA glycosylase 1)
- ST3GAL6 (ST3 beta-galactoside alpha-2,3-sialyltransferase 6)
- TIA1 (TIA1 cytotoxic granule associated RNA binding protein)
- TMPRSS3 (transmembrane serine protease 3)
- TRNT1 (tRNA nucleotidyl transferase 1)
- TSPAN5 (tetraspanin 5)
- USP25 (ubiquitin specific peptidase 25)
- VIPAS39 (VPS33B interacting protein, apical-basolateral polarity regulator, spe-39 homolog)
- VPS13B (vacuolar protein sorting 13 homolog B)
- ZBTB8A (zinc finger and BTB domain containing 8A)
- ZNF117 (zinc finger protein 117)
- ZNF250 (zinc finger protein 250)
- ZNF823 (zinc finger protein 823)
- ZSWIM7 (zinc finger SWIM-type containing 7)
- ZYG11B (zyg-11 family member B, cell cycle regulator)
